cadmium ion transmembrane transporter activity (GO:0015086)
Homo sapiens, miEAA, GO Annotations indirect mature

microRNAs (135):
hsa-let-7a-5p, hsa-let-7b-5p, hsa-let-7c-5p, hsa-let-7d-5p, hsa-let-7e-5p, hsa-let-7f-5p, hsa-let-7g-5p, hsa-let-7i-5p, hsa-miR-1-3p, hsa-miR-101-3p, hsa-miR-10a-5p, hsa-miR-10b-5p, hsa-miR-1199-3p, hsa-miR-122-5p, hsa-miR-1233-5p, hsa-miR-1273h-5p, hsa-miR-1285-3p, hsa-miR-137-3p, hsa-miR-149-3p, hsa-miR-1537-3p, hsa-miR-155-5p, hsa-miR-15b-5p, hsa-miR-16-5p, hsa-miR-182-5p, hsa-miR-1827,
hsa-miR-1908-3p, hsa-miR-196a-3p, hsa-miR-200c-5p, hsa-miR-203b-3p, hsa-miR-205-5p, hsa-miR-218-5p, hsa-miR-24-3p, hsa-miR-25-3p, hsa-miR-30b-3p, hsa-miR-30c-1-3p, hsa-miR-30c-2-3p, hsa-miR-3122, hsa-miR-3140-5p, hsa-miR-3187-5p, hsa-miR-3190-5p, hsa-miR-32-5p, hsa-miR-339-5p, hsa-miR-33a-5p, hsa-miR-3614-3p, hsa-miR-3614-5p, hsa-miR-363-3p, hsa-miR-3667-5p, hsa-miR-367-3p, hsa-miR-3689a-3p, hsa-miR-3689b-3p,
hsa-miR-3689c, hsa-miR-374b-5p, hsa-miR-383-5p, hsa-miR-3913-5p, hsa-miR-3926, hsa-miR-3927-3p, hsa-miR-3929, hsa-miR-423-3p, hsa-miR-4421, hsa-miR-4446-5p, hsa-miR-4451, hsa-miR-4458, hsa-miR-4478, hsa-miR-4500, hsa-miR-450a-1-3p, hsa-miR-4510, hsa-miR-451b, hsa-miR-4649-3p, hsa-miR-4655-5p, hsa-miR-4696, hsa-miR-4725-5p, hsa-miR-4728-5p, hsa-miR-4729, hsa-miR-4736, hsa-miR-4755-5p,
hsa-miR-4766-5p, hsa-miR-4793-3p, hsa-miR-484, hsa-miR-485-5p, hsa-miR-5006-3p, hsa-miR-508-5p, hsa-miR-5189-5p, hsa-miR-539-5p, hsa-miR-548c-3p, hsa-miR-548s, hsa-miR-550a-3p, hsa-miR-5694, hsa-miR-5699-3p, hsa-miR-580-3p, hsa-miR-582-5p, hsa-miR-612, hsa-miR-6127, hsa-miR-6129, hsa-miR-6130, hsa-miR-6133, hsa-miR-646, hsa-miR-6500-3p, hsa-miR-6501-3p, hsa-miR-6512-3p, hsa-miR-6513-5p,
hsa-miR-655-5p, hsa-miR-661, hsa-miR-665, hsa-miR-6720-5p, hsa-miR-6760-5p, hsa-miR-6771-3p, hsa-miR-6777-5p, hsa-miR-6778-5p, hsa-miR-6779-5p, hsa-miR-6780a-5p, hsa-miR-6785-5p, hsa-miR-6788-5p, hsa-miR-6799-5p, hsa-miR-6808-5p, hsa-miR-6825-5p, hsa-miR-6831-5p, hsa-miR-6849-3p, hsa-miR-6853-5p, hsa-miR-6860, hsa-miR-6873-5p, hsa-miR-6883-5p, hsa-miR-6884-5p, hsa-miR-6889-5p, hsa-miR-6893-5p, hsa-miR-7106-5p,
hsa-miR-7160-5p, hsa-miR-766-3p, hsa-miR-7703, hsa-miR-887-5p, hsa-miR-9-5p, hsa-miR-92a-3p, hsa-miR-92b-3p, hsa-miR-939-3p, hsa-miR-940, hsa-miR-98-5p
